# hindbrain development (GO:0030902)

Organism: Rattus norvegicus
Source: miEAA, GO Annotations indirect mature

microRNAs (8):
- rno-miR-124-3p
- rno-miR-190a-5p
- rno-miR-200a-3p
- rno-miR-30a-5p
- rno-miR-30b-5p
- rno-miR-30c-5p
- rno-miR-338-3p
- rno-miR-383-5p
